microRNA set: NAD+-protein-histidine ADP-ribosyltransferase activity (GO:0140815)
Species: Mus musculus
Database: miEAA, GO Annotations indirect mature

microRNAs (1):
mmu-miR-7a-5p
